# abnormality of the level of lipoprotein cholesterol

Organism: Homo sapiens
Source: Harmonizome dataset GWASdb SNP-Phenotype Associations
Set type: phenotype
Association: gene-phenotype associations by manual GWAS curation
Measurement: genetic association by data aggregation from genome-wide association and other genetic association studies

An abnormal increase or decrease in the level of lipoprotein cholesterol in the blood. (Human Phenotype Ontology, HP_0010979)

Genes (169):
LDLR, CELSR2, APOB, APOC1, LPA, HMGCR, ABCG8, SUGP1, LDAH, PCSK9, HPR, FADS1, DOCK7, LOC157273, PLA2G7, TOMM40, SLC22A1, HNF1A, ST3GAL4, TOP1, SLC25A27, TDRD6, USP24, CYP39A1, HLA-DRA,
NPC1L1, NECTIN2, NYNRIN, MACO1, DNAH11, SCARB1, HFE, GPAM, FADS2, PLEC, CSNK1G3, APOH, BRCA2, CDKN2B-AS1, ZPR1, MTARC1, ABCG5, BUD13, APOE, VLDLR, DNAJC13, FRK, VMP1, EFCAB13, AHCYL2,
ANXA9, EHBP1, CMTM6, MTMR3, DOK7, PSKH1, CBLC, PPARA, UGT1A10, DDX54, COL11A2, DPEP2, CD36, DOCK4, AR, CR1L, PTPRD, PPARGC1B, RNF150, GCKR, DOCK6, PCSK5, AP3B2, SYT17, SMARCA4,
SCUBE1, ZNF664-FAM101A, JMJD1C, PDE10A, IRAG2, RNF213, SHANK2, TSHZ2, RBMS3, TCF7L2, SLC30A4, ENPP3, KDM4C, C6, BEND3, SPMIP4, TGIF1, ZNF257, TTC27, NTM, RPA3, GLIS3, PAMR1, FKBP7, L3MBTL4,
GCSAML, GPR180, TEKT5, NUTF2, ANKS1B, EMSY, LOC100506127, AP3S2, CNTNAP2, LUZP2, ZMIZ1, ST6GALNAC3, CACNA2D3, NETO1, PRKCA, PROC, REPS1, FGF14, LRRN2, ADRA1A, PKHD1, FAM163A, LRRC3B, PNPT1, PLEKHA7,
CLDN16, PLB1, IL20RA, PID1, HPGDS, TP63, LARGE1, SGCZ, LVRN, RPH3A, RORA, NXN, IKZF2, LIMCH1, CERS6, ERCC3, SMARCAD1, ADAMTS16, RYR3, SLC16A10, ALDH1B1, BAIAP2, AP1M2, PPARG, SYBU,
ADAMTSL1, KSR2, CTNND2, GBP2, CNTNAP5, LYRM4, DPYSL2, TLE2, KCNG3, AFAP1L1, GRM1, SLC22A3, ALK, KIF16B, FRMD4A, CREB5, ENG, FGFR2, GALNT2

Link: http://jjwanglab.org/gwasdb/gwasdb2/gwasdb2/go_trait/HP:0010979
